Organism: Sus scrofa
Source: Gene Ontology annotations
Aspect: molecular function
Evidence codes: IEA electronic annotation

Genes annotated directly (3):
- YEATS4 (YEATS domain containing 4): enables, IEA
- BRD4 (bromodomain containing 4): enables, IEA
- MLLT3 (MLLT3 super elongation complex subunit): enables, IEA

GO term: histone H3K27ac reader activity
A histone reader that recognizes a histone H3 acetylated at lysine 27.
Identifier: GO:0140119
Parent terms: is a histone H3 reader activity
